Organism: Mus musculus (genes given as human orthologs)
Source: Harmonizome dataset ChEA Transcription Factor Binding Site Profiles
Set type: transcription factor binding site profile
Association: gene-transcription factor binding site profile associations from low-throughput or high-throughput transcription factor functional studies
Measurement: association by data aggregation

Genes (537):
HRG, DNAI7, TF, NR1H3, TRAPPC1, APOH, SYNPO2, ZNF878, COMMD4, BCL6, UQCRFS1, CCT4, ZNF420, SSR3, AIG1, ETFBKMT, HNRNPC, USP8, GPLD1, H2BC7, CYP2B6, RAB7B, PLBD1, MICOS13, MED8,
WDR41, BMF, SAA1, NAXD, DHRS7B, CES1, BLOC1S2, GINS1, LMO4, LGR4, COX19, NISCH, ARMC1, XRCC5, TACC2, SERPINF1, GBP7, FOXA2, MST1, SLC16A5, MAGEH1, EDEM2, GCC1, NDUFS6, UVSSA,
ABCC5, CNPY3, DNAJB9, ZFC3H1, GPANK1, SLC25A45, PITPNB, YJU2, HSD17B7, H2BC9, GCKR, MON1B, SMPDL3B, CPB2, IKZF5, EPB41, HSD17B10, TMEM154, SF3B2, TNFRSF1A, MMP19, ALG11, LCN2, TMEM256, TUBA1C,
DHX58, LARS1, CNPPD1, VPS37C, FFAR4, ATP6V1F, MRPL54, SAMD8, HACD3, FANCL, ABHD2, TTC9C, TRIB1, GOSR1, TOR1AIP1, FGB, FGA, SMG8, ACOT1, BLOC1S6, SARNP, C9orf43, F2, CDKN1B, TBP,
CCDC47, VNN3P, ADAM28, TNFSF14, TTLL13, SMAD6, FBXO9, ZZEF1, TFE3, PRPF8, COQ5, ISG20, SPRY4, THSD1, ARMC8, TTLL1, CD2BP2, DEPP1, THUMPD1, TENT5B, GPAT3, NHERF1, IL6R, LMAN2, PRR13,
TNFAIP6, TRMT13, SLC25A48, OAZ1, SNX15, C1RL, GSTA3, MDP1, ITGA1, ATG4D, PTPRK, EIF4G1, RPIA, RRAS, SNORD49B, HMBS, ATG16L1, IFT46, PNPLA8, THEM4, CCDC97, FEZF1, CCDC85B, CHEK1, TMEM25,
MAT1A, UGT2B10, PCF11, AKAP8, SLC25A26, ACAT2, ZFP1, ORM2, SERPIND1, PPM1F, ARHGAP24, TGM1, ARID5B, ANKS4B, TM9SF4, H6PD, CARS1, ACOT4, ZUP1, MXD4, SLBP, SUMO1, CCDC180, TNFAIP3, BECN1,
HJURP, RPS6KB2, PLK3, ENKD1, KLHL12, SPHK2, ACAD11, CCDC22, ACP2, ENPEP, FYRD1, OGT, URAD, CCP110, CNOT8, EXOC3, DUS1L, TIMM8B, HAL, SCARNA17, CENPL, XDH, KRT23, CIART, IFT80,
WDPCP, RDH16, ABCF2, SMIM12, C3, RPL18, NLRP12, PPP1R3B, PLPP6, SLC17A5, OSMR, CKS2, DMAC1, MAGED1, HOOK2, STK25, ABCB1, ALG1, LZTFL1, RUVBL2, SLCO2A1, FZD8, TRIM56, IBA57, TRIM39,
SNX14, CTSL, ALG9, CALR3, HNRNPUL2, OS9, DRAM1, TECPR1, PTDSS1, CPN2, SNHG11, ATF3, CBX5, PHKG1, GOT1, AKR1D1, ETFB, NFKBIL1, PLEKHS1, SEPTIN2, CRYBB3, CANX, CEP295, PRCC, RANGAP1,
UGT1A1, OXNAD1, CAMKMT, JAGN1, SRSF2, NAT10, DRC10, PEMT, UBALD1, OPLAH, MISO1, CPSF4, CEP112, LEAP2, ARL14EP, SLC26A6, SLC23A1, EID2B, RANBP10, SCRIB, TLCD3B, AMPD2, NNMT, SLC1A4, C19orf44,
SRSF5, CSNK1D, MPC2, NOSTRIN, DNPEP, TMEM115, WDR62, FAM161B, MAN2C1, PSAT1, APOC3, RNF39, ARID4A, WDR7, ACAA1, GCDH, TMEM192, XTBD1, ORMDL2, ABCA8, HNRNPH1, CILK1, HERPUD1, INSIG2, USP36,
HCFC1R1, BUD31, IARS1, PSENEN, RANBP2, JMJD8, PDAP1, SNHG5, SZT2, PNP, ANGPTL8, CPS1, UQCC1, FIP1L1, E4F1, PI4K2A, NRN1L, FOSB, C16orf86, ATG3, ORMDL3, KCNK13, INMT, TTI2, PTCD1,
RPS24, MAP9, PYROXD2, PCDHGB5, SLC10A1, NUDT21, CLP1, UQCR10, AGMO, LOC100129361, SS18L2, ETF1, PEX11G, GADD45B, CSNK2B, SLC12A6, AGTRAP, SERPINA3, EIF4EBP3, TERT, FTL, ESRRA, C9, CNOT9, HSD17B13,
DHRS7, ORM1, SNTB1, MAB21L4, QTRT2, FNBP4, SPTSSB, DHX33, PRKAG1, AHSG, SDHD, LCP1, NARS2, TARS1, RMDN2, TACO1, COTL1, CES4A, CLPB, IRAK3, XRCC6, MON1A, STEAP4, SACK1A, RPL41,
MIIP, PDSS1, PRKX, TMCO6, CEBPA, KYNU, U2AF1L4, CYP4F12, RAD21, MAN1B1, RIOK2, FBXO32, PPME1, COPS3, SAMHD1, DTX4, PIP5K1A, HMCES, IDS, RHOQ, INCENP, DPAGT1, TFPT, RPS27A, KLB,
HP, ABHD11, MTHFR, RPL3, F9, PCBD1, CEP152, MIS18BP1, SLC33A1, SAMD12, DCK, TRIB3, COQ6, CLEC2D, TFDP1, NARS1, TMCO4, APMAP, C16orf46, HMGXB3, COQ10B, DTYMK, GAA, DHRS9, FAM174A,
PRMT3, KATNAL2, MARS1, ZBTB48, PER1, LOC102723903, TAF8, DARS2, PDCD10, CCDC191, IFT56, THOC6, H2AC7, SNRPD2, SLC34A2, PNKP, PROC, SLC51B, TMED4, TOP1, S100A13, NDRG1, SAA2, SLC10A3, BACC1,
ZNF672, ETFRF1, ICAM1, PPP1R11, RABIF, DPH3, RPL10A, BMS1, ABCC3, RASAL2, SERPINC1, RHOA, CDNF, STX6, ABHD15, FAM174C, MTR, SLC35E3, POLR2M, CEP128, HMOX1, PATL1, HLA-DRB5, CTH, LRRC61,
P2RY14, DDX24, LMBRD1, APOB, ZFYVE26, APBA3, NRG4, KAT7, NEAT1, IFT172, SPTY2D1, TTC36, RBM39, VCP, IZUMO4, C1orf115, HPX, GNL3L, CYP51A1, CFH, DEDD2, RC3H2, GC, ACSS3, UGT3A2,
NDUFS5, SAA4, TMEM33, GPD1L, ZNF219, ACADSB, INPP5B, S100A1, OGFOD1, CNTROB, FEM1A, KXD1, HAUS6, RAD23A, NUP35, DLEU2, AP5S1, MRAP, RBMX, LRG1, DDX56, MGMT, PPP1R15B, YARS1, USP2,
PYCR1, PKIA, KNG1, KMT5A, MEIS1, CD320, H4C14, KNL1, NDUFAF4, MAP3K8, ZNF91, CEP15

Gene list: CEBPA-23403033-LIVER-MOUSE
Study: PMID:23403033
